# microchaeta

Organism: Drosophila melanogaster
Source: FlyBase phenotype annotations (phenotypic class, or the anatomical structure affected)

A sensillum of the adult whose external sensory structure is a hair or short thin bristle.

Genes whose perturbation gives this phenotype (137):
- hbs (hibris): hbs<EP> PMID:19504462
- ss (spineless): ss<a53e>; ss<a52g>
- dx (deltex): dx<P> PMID:11719214; dx<ENU> PMID:11719214
- alo (alopecia): alo<1>
- bi (bifid): bi<omb-3198> (somatic clone) PMID:12015301
- fy (fuzzy): fy<2>; fy<1> PMID:11973308
- dpp (decapentaplegic): dpp<αTub84B.PG> (ectopic) PMID:9102309
- Rala (Ras-like protein A): Rala<83c> PMID:17000765; Rala<94c> PMID:17000765; Rala<35d> PMID:17000765
- Lg (Large): Lg<1>
- ari-1 (ariadne 1): ari-1<B> PMID:29689197; ari-1<D> PMID:29689197; ari-1<A> PMID:29689197
- Wnk (Wnk kinase): Wnk<EY18> (somatic clone) PMID:23383144
- e(y)5 (enhancer of yellow 5): e(y)5<3> PMID:2558282; e(y)5<1> PMID:2558282; e(y)5<2> PMID:2558282
- N (Notch): N<icd.hs> (heat sensitive) PMID:14623820; N<60g11> PMID:8601489; N<int.hs> (conditional ts) PMID:8601489; 38 more
- gig (gigas): gig<109> (somatic clone) PMID:15110045
- svr (silver): svr<poi-dish>
- noc (no ocelli): noc<2>; noc<TE35B>
- ot (outheld): ot<1>
- sno (strawberry notch): sno<1>
- E(spl)m8-HLH (Enhancer of split m8, helix-loop-helix): E(spl)m8-HLH<1> PMID:18702731
- ft (fat): ft<8> (somatic clone) PMID:16735478; ft<15> (cell non-autonomous, somatic clone) PMID:12176328
- Nab2 (Nuclear polyadenosine RNA-binding 2): Nab2<ex3> PMID:21734151
- msi (musashi): msi<1> PMID:8043282; msi<2> PMID:8043282
- mam (mastermind): mam<10> (somatic clone) PMID:10545243
- cvw (convexwing): cvw<1> (female)
- rumi (rumi): rumi<44> (heat sensitive) PMID:18243100
- phyl (phyllopod): phyl<15> PMID:7888014
- sgg (shaggy): sgg<32> (somatic clone, increased number) PMID:16222340; sgg<32> (ectopic, somatic clone) PMID:12015301
- nero (nero): nero<1> (somatic clone) PMID:19546244
- Trl (Trithorax-like): Trl<13C> (ectopic) PMID:12815073; Trl<R85> (somatic clone) PMID:15063171
- stw (straw): stw<unspecified> PMID:814038
- ed (echinoid): ed<1X5> (ectopic, somatic clone) PMID:14623820
- Su(H) (Suppressor of Hairless): Su(H)<8> (somatic clone) PMID:9409662; Su(H)<hs.1.Tag:MYC> PMID:7857674; Su(H)<hs.PS> PMID:11378391; 1 more
- dally (division abnormally delayed): dally<06464> PMID:11437449
- kuz (kuzbanian): kuz<k01405> PMID:9428413; kuz<DN.hs> (ectopic) PMID:9244301; kuz<k11804> (somatic clone) PMID:9428413; 1 more
- hh (hedgehog): hh<h9D> (anterior, proximal) PMID:7958947; hh<4> PMID:12128201; hh<αTub84B.PB> PMID:9187141
- sn (singed): sn<M1>; sn<84-6a>; sn<55a>; 59 more
- mi (minus): mi<89381>
- WASp (WASp): WASp<1> (somatic clone) PMID:11854309
- sc (scute): sc<M6> PMID:7649474; sc<M6> PMID:16084506; sc<10-1> PMID:3111716; 1 more
- br (broad): br<uq>; br<BRcore.TNT.Q1.Z1.hs> (heat sensitive) PMID:11959833
- twf (twinfilin): twf<EP3701> PMID:11724820
- sm (smooth): sm<3> PMID:9178010; sm<1> PMID:9178010
- pb (proboscipedia): pb<hs.PB> PMID:7882980
- crooked-setae (crooked setae): crooked-setae<2> (female); crooked-setae<2>
- in (inturned): in<IH56> PMID:8631273; in<1> PMID:11973308; in<IH52> PMID:8631273; 1 more
- wg (wingless): wg<hs.PN> (ectopic) PMID:8608866; wg<S84> PMID:9187086
- Prosbeta2 (Proteasome beta2 subunit): Prosβ2<1> PMID:10500185
- chic (chickadee): chic<37> PMID:7600952
- emc (extra macrochaetae): emc<P5c> (supernumerary) PMID:12464433; emc<11> (supernumerary) PMID:12464433; emc<11> PMID:28306017; 3 more
- Khc (Kinesin heavy chain): Khc<20> (somatic clone) PMID:10749933; Khc<27> (somatic clone) PMID:10749933
- Arp3 (Actin-related protein 3): Arp3<83F> (somatic clone) PMID:19543274
- Brd (Bearded): Brd<1>; Brd<hs.PLa> (heat sensitive) PMID:9374401; Brd<3> PMID:8660866; 1 more
- sina (seven in absentia): sina<2> PMID:2146028; sina<3> PMID:2146028
- rab (rabbit): rab<1>
- Sb (Stubble): Sb<sbd-VX1> PMID:15371540
- H (Hairless): H<mutNLS3NES> PMID:31326540; H<hs.PB> (heat sensitive) PMID:11378391; H<hs.PB> (conditional ts) PMID:10207150; 7 more
- trb (thread bristle): trb<1>
- ds (dachsous): ds<UAO71> PMID:12176328; ds<UAO71> (cell non-autonomous, somatic clone) PMID:12176328
- chn (charlatan): chn<4> (somatic clone) PMID:21762412
- fu (fused): fu<1> PMID:12128201
- l(2)42Ac: l(2)42Ac<8-1>
- ano (anomogenitals): ano<1>
- lace (lace): lace<k05305> PMID:10490662; lace<2> PMID:10490662
- cpw (canopy wing): cpw<1>
- AP-2alpha (Adaptor Protein complex 2, alpha subunit): AP-2α<ear4> (somatic clone) PMID:12194853
- scruff (scruff): scruff<1>
- Egfr (Epidermal growth factor receptor): Egfr<f7> PMID:28306127; Egfr<top-CA> PMID:28306127
- insv (insensitive): insv<23B> PMID:21765394
- tws (twins): tws<59> PMID:8050365; tws<55> PMID:8050365
- caup (caupolican): caup<1> PMID:8892233
- fz (frizzled): fz<1> (somatic clone, cell non-autonomous) PMID:11973308
- Pka-C1 (Protein kinase, cAMP-dependent, catalytic subunit 1): Pka-C1<E95> PMID:9187142
- Prosbeta6 (Proteasome beta6 subunit): Prosβ6<1> PMID:10500185
- ara (araucan): ara<1> PMID:8892233
- Ddc (Dopa decarboxylase): Ddc<unspecified> (somatic clone) PMID:10607562
- Rab11 (Rab11): Rab11<93Bi> PMID:17079274
- jvl (javelin-like): jvl<1> PMID:14517310
- Arpc1 (Actin-related protein 2/3 complex, subunit 1): Arpc1<Q25sd> (somatic clone) PMID:11854309
- stan (starry night): stan<E59> PMID:10556092; stan<71> PMID:10556092
- fw (furrowed): fw<34e> PMID:9006078; fw<U2> PMID:9006078; fw<1> PMID:9006078
- hay (haywire): hay<nc2> PMID:12221129
- Antp (Antennapedia): Antp<73b> (ectopic) PMID:27747411
- jagn (jagunal): jagn<Q21X> (somatic clone) PMID:17389229
- B-H2 (BarH2): B-H2<hs.PH> PMID:10068639; B-H2<25B> PMID:10068639; B-H2<hs.PH> (ectopic) PMID:10068639
- Nct (Nicastrin): Nct<A7> (somatic clone) PMID:11782315
- fj (four-jointed): fj<d1> (cell non-autonomous, somatic clone) PMID:12176328
- neur (neuralized): neur<BG02391> (male) PMID:18562639; neur<BG02542> (female) PMID:18562639; neur<BG02587> (female) PMID:18562639; 4 more
- dsh (dishevelled): dsh<1> PMID:8149913; dsh<hs.PA> (increased number, heat sensitive) PMID:11719214
- ptc (patched): ptc<unspecified> PMID:814038
- ra (rase): ra<1>
- mch (minute chaetae): mch<1>
- Cse1 (Chromosome segregation 1): Cse1<ts28> PMID:11944946; Cse1<EMS39> PMID:11944946; Cse1<EMS25> PMID:11944946
- Taf1 (TBP-associated factor 1): Taf1<XS-2232> PMID:10655500; Taf1<EP421> PMID:10655500
- scrt (scratch): scrt<hs.PR> PMID:7557390
- stt (spotty): stt<1>
- mwh (multiple wing hairs): mwh<1> PMID:9295137; mwh<1>
- aph-1 (anterior pharynx defective 1): aph-1<D35> PMID:12771124
- su(f) (suppressor of forked): su(f)<4> PMID:4204880; su(f)<3>; su(f)<4> PMID:8846900; 2 more
- bib (big brain): bib<8> (somatic clone) PMID:9367444; bib<1> (somatic clone) PMID:9367444; bib<7> (somatic clone) PMID:9367444
- l(3)Me10 (lethal (3) Me10): l(3)Me10<1> (somatic clone) PMID:15110045
- Delta (delta): Delta<9P> (cell non-autonomous, somatic clone) PMID:2004417; Delta<9P> (ectopic, somatic clone) PMID:11784069; Delta<RF> (heat sensitive) PMID:8500655; 2 more
- sens (senseless): sens<E2> (cell autonomous, somatic clone) PMID:10975525
- mib1 (mind bomb 1): mib1<EY09780> (pharate adult stage) PMID:16093323; mib1<EY09780> (ectopic, somatic clone) PMID:15930117; mib1<L53> (ectopic, female, germline clone) PMID:15930117
- frtz (fritz): frtz<33> PMID:15654087
- numb (numb): numb<3> PMID:8313469; numb<hs.PU> PMID:8313469
- sv (shaven): sv<de> PMID:9655816; sv<spa-20> PMID:9655816; sv<n> PMID:9655816
- smo (smoothened): smo<3> PMID:9187142; smo<3> (ectopic, somatic clone) PMID:12900462
- en (engrailed): en<79.Δ1.5.Tag:HA> (adult stage) PMID:30662949
- drw (droopy wings): drw<1>
- Cul3 (Cullin 3): Cul3<gft2> (somatic clone) PMID:15511641; Cul3<06430> (somatic clone) PMID:15511641
- y (yellow): y<RU>; y<69> PMID:7761470; y<68d>; 1 more
- pad (poils au dos): pad<3> PMID:16216235; pad<4> PMID:16216235
- Myb (Myb oncogene-like): Myb<1> PMID:8943042; Myb<2> PMID:11807028; Myb<1> PMID:11807028; 1 more
- Rab23 (Rab23): Rab23<51> PMID:20124028
- shi (shibire): shi<2> (conditional ts) PMID:8126598; shi<3> PMID:9441691; shi<1> PMID:9441691
- der (deranged): der<1>
- mc (microchaetae): mc<2>
- lgh (longhaired): lgh<1>
- Sce (Sex combs extra): Sce<KO> (somatic clone) PMID:26178786; Sce<I48A.gen> PMID:26178786
- mir-9a (mir-9a stem loop): mir-9a<J22> PMID:19944676
- stp (silver tips): stp<1>
- ple (pale): ple<unspecified> (somatic clone) PMID:10607562
- ase (asense): ase<hs.PB> (heat sensitive) PMID:8565817
- ttk (tramtrack): ttk<02667>; ttk<hs.PB> PMID:27747410
- amos (absent MD neurons and olfactory sensilla): amos<Tft> (ectopic) PMID:12702685
- gro (groucho): gro<1> PMID:7588079; gro<E48> (ectopic, somatic clone) PMID:11719214; gro<E48> PMID:8565827; 2 more
- hry (hairy): hry<1> (supernumerary) PMID:12464433; hry<1> (ectopic & scutellum) PMID:12702684
- sca (scabrous): sca<BP2> PMID:11784069; sca<BP2> (supernumerary, somatic clone) PMID:12464433; sca<BP2> (ectopic) PMID:11784069
- pubescent (pubescent): pubescent<1>
- spen (split ends): spen<poc231> (somatic clone) PMID:15596016; spen<poc361> (somatic clone) PMID:15596016
- ac (achaete): ac<3> PMID:9272953; ac<T5-M> (ectopic) PMID:7958930; ac<T5-C> (ectopic) PMID:7958930; 3 more
- f (forked): f<K> PMID:8244011; f<+t13> PMID:14517310; f<+t13> PMID:10629220; 14 more
- Ki (Kinked): Ki<S>
- Myc (Myc): Myc<dm-1> PMID:9037036
- qf (quetas finas): qf<1>
- ck (crinkled): ck<13> PMID:15579689
- deg (degarni): deg<L12> PMID:1627479

Further genes annotated to more specific terms (138):
Abd-B, Abl, ago, alpha-Man-Ia, aos, AP-2sigma, arm, arr, ASPP, ato, Axn, bif, Caf1-55, Cdc42, Chc, ci, cni, cora, coro, cpb, crb, csw, CtBP, CTCF, cutlet,
CycE, Cyfip, cype, da, dachs, DCAF12, DCTN1-p150, Debcl, Dfd, dlg1, Dlish, Dok, Dp, Dsp1, E(rst)B50, E2f1, egg, esc, ex, fs(2)43Ei, fzr, grim, Gug, hep, hid,
HnRNP-K, hop, hpo, hth, IKKepsilon, Ipk2, Itpr, Kap-alpha3, kibra, kis, klar, kmr, l(1)63, l(2)gd1, lab, lz, M6, Mad, Magi, Mer, meru, Met, mir-278, mir-bft, Mlf,
mod(mdg4), msk, neb, nkd, nmo, Nos, oc, Orc1, P29, p53, pan, pbl, peb, pelo, Pi3K21B, pix, por, prg, pros, Pten, put, pyd, Q, Rab6, Rac1,
Raf, RASSF8, Rbf, rdx, rg, rho, Rho1, Roa, rpr, rst, S, sav, sbb, SCAR, sd, sdk, Ser, sl, slf, sna, sona, Spase12, spdo, sti, Sxl,
tant, tefu, Ten-a, Ten-m, Tom, Tsc1, tsh, Ubx, Usp47, vri, vvl, wl, yata

Identifier: FBbt:00005182
Parent terms: is a mechanosensory chaeta; is a adult sensillum
Child terms with annotated genes: supracervical bristle (3); frontal bristle (2); postorbital bristle (6); interocellar bristle (12); interommatidial bristle (128); prothoracic coxal bristle on hairy island (1); prothoracic tibial transverse row bristle (3); prothoracic tibial apical bristle (3); prothoracic tarsal bristle (2); acrostichal bristle (4); mesothoracic coxal bristle on hairy island (1); mesothoracic tibial apical bristle (6); mesothoracic tarsal bristle (17); metathoracic tibial transverse bristle row (2); metathoracic tibial preapical bristle (1); abdominal tergite marginal bristle (3); abdominal sternite bristle (18); metathoracic tarsal bristle (3)
